Organism: Homo sapiens
Source: Enrichr library Rare Diseases AutoRIF Gene Lists
Set type: genes associated with a disease
Resource: https://amp.pharm.mssm.edu/geneshot/

Genes (24):
CCNA1, CCNE1, CDK2, E2F1, ERG, FGD1, GAL, IKBKB, IKBKG, LATS1, MAOB, NDP, NSDHL, PDE6B, POLE, PORCN, PRCD, PRPH, RB1, ROM1, RPE, RPE65, STK38L, TNF

Gene list: Retinal dysplasia X-linked
